regulation of dopamine metabolic process
Homo sapiens, Gene Ontology annotations

Any process that modulates the frequency, rate or extent of the chemical reactions and pathways involving dopamine.

Identifier: GO:0042053
Synonyms: regulation of dopamine metabolism
Parent terms: is a regulation of catecholamine metabolic process
Regulates: regulates dopamine metabolic process
Child terms with annotated genes: negative regulation of dopamine metabolic process (4); positive regulation of dopamine metabolic process (5); regulation of dopamine biosynthetic process (3)
Aspect: biological process
Evidence codes: IEA electronic annotation; IMP mutant phenotype; ISS sequence or structural similarity

Genes annotated directly (5):
- CHRNB2 (cholinergic receptor nicotinic beta 2 subunit): involved in, ISS
- TACR3 (tachykinin receptor 3): involved in, IEA
- HTR1A (5-hydroxytryptamine receptor 1A): involved in, ISS; IEA
- DRD4 (dopamine receptor D4): involved in, ISS
- PRKN (parkin RBR E3 ubiquitin protein ligase): involved in, IMP (has input MAOA; has input MAOB) PMID:22314364

Further genes annotated to more specific terms (9):
ABAT, HPRT1, ITGAM, ITGB2, NPY, NT5DC2, PARK7, SNCA, VPS35
